SLC16A13
Homo sapiens, miEAA, miRTarBase mature

microRNAs (26):
hsa-miR-1229-3p hsa-miR-186-3p hsa-miR-24-3p hsa-miR-3147 hsa-miR-3202 hsa-miR-383-3p hsa-miR-4284 hsa-miR-4425 hsa-miR-4455 hsa-miR-4493 hsa-miR-450b-3p hsa-miR-4533 hsa-miR-4687-5p hsa-miR-4763-5p hsa-miR-5089-5p hsa-miR-520g-3p hsa-miR-520h hsa-miR-6079 hsa-miR-6504-3p hsa-miR-6513-5p hsa-miR-6728-5p hsa-miR-6807-5p hsa-miR-6863 hsa-miR-6872-3p hsa-miR-769-3p
hsa-miR-7977
